# Proconvertin deficiency congenital

Organism: Homo sapiens
Source: Enrichr library Rare Diseases AutoRIF ARCHS4 Predictions
Set type: genes associated with a disease
Resource: https://amp.pharm.mssm.edu/geneshot/

Genes (200):
CPN1, ADH1A, PON1, C4BPA, ADH1C, G6PC1, CFHR4, HABP2, F5, SERPINA3, ACOX2, GYS2, CYP4F2, KNG1, ORM2, APOA5, F13B, AFM, MTND4P20, NR1I2, TAT, SMLR1, C3P1, AMBP, BHMT2,
MST1, SEC16B, HNF4A, SLCO1B1, CYP2D6, A1BG, SLC25A47, PAH, SERPINA4, CYP2A6, RBP4, SERPINA1, AMDHD1, ABCC6, ITIH2, CP, HRG, HPN, APOC2, PLGLB2, BHMT, CYP4A22, CFB, APOC4-APOC2, TF,
GJB1, HMGCS2, MLXIPL, SAA4, OTC, SLC22A1, TDO2, SERPINA5, ADH4, CYP2C18, UGT2B4, ABCB4, F7, AGT, CPB2, C9, EPHX1, INHBC, CYP4A11, SERPINA7, ANGPTL3, MAT1A, CYP2E1, FTCD, UGT2B10,
APOA2, F2, GCKR, C8B, HP, CFH, RP5-966M1.6, C6, AGXT2, ACOT12, C2orf72, POR, HAO2, F11, SERPINA11, PIPOX, ACSM2B, HGD, FGL1, TMPRSS6, FGG, SLC22A7, PCSK6, SARDH, UGT2B7,
DPYS, NAT2, AADAC, VTN, C4A, OIT3, GLYCTK, HAO1, APOM, UGT1A1, SERPINC1, ALDH4A1, ANG, ALB, APOH, APOC3, C5, F9, ASGR2, UGT1A3, SDS, ADH6, ACSM5, HPR, RGN,
A1CF, CYP2C9, PCK2, FGB, HGFAC, PLA2G12B, ORM1, PLG, APCS, CYP8B1, CFHR1, UGT2B15, CFHR3, SLC38A3, CFI, PGLYRP2, CES1, LPA, MBL2, RBP5, ABCG8, AKR1C4, ACAA1, CFHR5, PRODH2,
GNMT, ASGR1, HSD17B6, FMO3, CYP4F3, ITIH4, HPD, HPX, RP4-608O15.3, C8A, ABCB11, APOC1, C1RL, FCN2, APOF, F12, BAAT, C2, CFHR2, ARG1, TFR2, UGT1A4, SERPIND1, ACSM2A, UROC1,
MASP2, TM4SF5, ITIH1, MST1P2, C3, EHHADH, FMO5, GLYAT, PROC, SLC27A2, FGA, AOX1, ITIH3, CYP2C8, SERPINF2, AGXT, CYP2B6, SLC10A1, LRG1, HYAL1, SLC28A1, NR1H4, SLC2A2, ABCG5, GBP7
